# male infertility

Organism: Homo sapiens
Source: DISEASES (Jensen lab), knowledge channel; confidence from 1 to 5

The inability of the male to effect FERTILIZATION of an OVUM after a specified period of unprotected intercourse. Male sterility is permanent infertility.

Genes annotated directly (3):
- AURKC (aurora kinase C): confidence 5, MedlinePlus
- DPY19L2 (dpy-19 like 2): confidence 5, MedlinePlus
- CFTR (CF transmembrane conductance regulator): confidence 5, MedlinePlus

Identifier: DOID:12336
Synonyms: male sterility; male sub-fertility; male subfertility
Parent terms: is a male reproductive system disease; is a infertility
Child terms with annotated genes: spermatogenic failure (2); azoospermia (1); Teratozoospermia (1)
